ZBTB12 (zinc finger and BTB domain containing 12)
Homo sapiens, ChEA3 tissue library, prostate

Content: genes co-expressed with the factor in samples of this tissue

Co-expressed genes (300):
BRAT1 REPIN1 PODXL2 NT5DC2 EHMT2 SH2B2 PYCR1 MEPCE CLUH HNRNPL CCAR2 CBX2 RBBP8NL MCRIP2 R3HCC1 ZNF775 NELFA EEFSEC FASTK F12 CPSF4 RGS14 PLEKHJ1 PRR7 CTXN1
HDHD5 RELL2 MRPL12 AGAP3 ZNF282 PATZ1 RBM15B ZNF777 PNMA6A DNAAF5 NUP210 TSSK6 CTBP1 U2AF2 PRRC2A TELO2 FZD9 MAZ TEDC2 HNRNPA0 SIRT6 ARF5 SENP3 PAK4 TRIM28
ANKRD13B DUS1L TAB1 B4GALNT4 LSM14B SPHK2 SLC25A10 PRAME POLR3H GNB2 POLRMT MRPL38 CARD9 FBXO41 RNF208 NMU INTS15 RPUSD1 PWWP2B CDR2L IMPDH1 AKT1 CHTF18 UFSP1 KLF16
PRR22 RRP9 DBN1 DAZAP1 USP19 RCC1L MAEA LRRC45 LSM7 WIZ TRAF4 NELFCD BTBD2 PRPF19 TMEM129 ABHD8 RUVBL1 SAP25 CSK CBX8 MRPL4 BAG6 ZNF598 SMARCB1 PELP1
CHERP PTGES2 ADAT3 PKN1 NRTN TAF6 USP22 FKBP8 HMBS VARS2 DIPK1B TUT1 MTA1 CNTROB PSMD3 MRM1 PTPA OXLD1 TRIM65 DLL3 PRKAR1B THEM6 CLPP ZKSCAN4 ZNHIT2
MKS1 POLD2 PDXP ZNF787 SMARCD2 MYBBP1A ILF3 ADAM15 SYNGR3 ABCF3 TTLL12 TPRN ARF1 NHP2 ATP5MF-PTCD1 SF3A2 TADA3 SOWAHD TNPO2 SLC33A2 ISM2 COQ8A ZBTB22 MLLT1 TIMM44
TBCD ZNF815P THOP1 ATP13A1 TRAP1 TMUB1 HSD17B1P1 ZBTB7B DDX49 TIGD3 EN2 RPL8 PRCC SSC4D ETV2 B4GALT3 RPIA NFKBIL1 SRRT RPS2 AKT1S1 ELAVL1 ZNF74 EIF3B FARSA
TAF15 LMAN2 SMKR1 AJM1 CSNK1G2 VARS1 SAPCD2 MIF GANAB SLC26A1 FAAP100 RPA1 NSMF GJD3 EPOP KLHDC3 MOSPD3 NOC2L ECH1 ZNF653 CCDC51 BRF1 SGTA DAZ4 SAMD1
ZNF467 TBC1D9B ACTL10 SNAI1 TAF6L USF2 RP11-364B14.3 MRPS26 CRACD MAGEF1 FAM174C METTL27 AC000095.9 SF3A1 SOX12 ZNF512B RAB6B SARS2 HNRNPUL2-BSCL2 LRRC73 ZNF668 STK32C E4F1 ZNF837 BRME1
TBC1D10B MBD3 RPL29 RBM38 NIPSNAP1 SAC3D1 PRR36 CLDN23 DVL3 EIF4G1 KAT2A ENDOG PTBP1 ARMC6 PIK3R2 PDAP1 PFAS PNMA3 ZBTB42 CTU2 CBS RNF44 PNMA6B E2F3 SMPD4
LONP1 POR MRPS34 PPAN-P2RY11 TMEM177 LARGE2 ABCB6 XPO7 PAGR1 THAP4 GPSM1 UBE2S ANAPC2 NUDT16L1 TRABD CCT3 EPHX1 TCF3 ZNF511 NDUFB4 KHSRP PES1 PIMREG PDX1 ALYREF
ARHGAP33 UBQLN4 GRK6 TACC3 SCAND1 GPS1 IRF2BP1 ZBTB45 BAP1 DNPH1 CACTIN MEX3B ADCK2 DGKQ CBX3 GMIP JPT1 CCDC71 NT5C3B HAGHL RHOT2 FBXW9 ERAL1 LETM1 FKBPL
